Mre11 complex
Danio rerio, Gene Ontology annotations

Trimeric protein complex that possesses endonuclease activity; involved in meiotic recombination, DNA repair and checkpoint signaling. In Saccharomyces cerevisiae, the complex comprises Mre11p, Rad50p, and Xrs2p; complexes identified in other species generally contain proteins orthologous to the Saccharomyces cerevisiae proteins.

Identifier: GO:0030870
Synonyms: MRN complex; MRX complex; Rad50 complex; RAD50-MRE11-NBN complex; Rad50-Rad32-Nbs1 complex; RMX complex
Parent terms: is a nuclear protein-containing complex
Aspect: cellular component
Evidence codes: IBA biological aspect of ancestor; IEA electronic annotation; ISS sequence or structural similarity

Genes annotated directly (4):
- mre11a (MRE11 homolog A, double strand break repair nuclease): part of, IEA; IBA
- mrnip (MRN complex interacting protein): colocalizes with, ISS
- nbn (nibrin): part of, IEA; IBA
- rad50 (RAD50 homolog, double strand break repair protein): part of, IEA; IBA
